Organism: Homo sapiens
Source: Human Protein Atlas

Genes (428):
FZR1, ERCC3, PAGR1, SMC1A, CHAF1A, UHRF1, CLSPN, EME2, CHEK1, POLD4, SMC3, HPF1, HERC2, AP5Z1, FANCB, STK11, TIMELESS, UBR5, MRNIP, TOPBP1, H2AX, MGMT, SLX1B, GEN1, SWSAP1,
FBXO31, JMY, STK38, IKBKG, POLE, NEIL1, SIRT6, RBBP4, PRMT6, SHPRH, ERCC5, ATR, NPAS2, INTS3, TLK2, ZMAT3, UBE2T, RNF138, ZSWIM7, UBE2W, FANCL, TRAIP, RAD51B, BABAM2, RBX1,
KAT7, APTX, UVSSA, NONO, ATF2, HIPK2, PELI1, MMS22L, ACTL6A, MUTYH, SUPT16H, ZRANB3, NHEJ1, MRE11, PAXX, RBBP8, IKBKE, RAD51D, ALKBH2, XRCC4, ASCC2, UCHL5, MSH5, HDGFL2, EXOSC10,
XPC, INO80E, CUL4B, MSH3, RAD51C, POLM, ATMIN, SIRT4, TLK1, RNF8, AGER, EXD2, TDP2, POLQ, UVRAG, PARP3, LIG4, SLX4, BLM, BARD1, INTS7, RTEL1, NABP1, DCPH1, PALB2,
BRD4, APLF, EGLN3, POLDIP2, BABAM1, RIF1, FANCC, STUB1, HSF1, BRIP1, ERCC6L2, NSMCE2, ELOF1, PPP5C, BRAT1, HMGB1, CUL4A, TAOK1, FAAP24, FANCM, YY1, POLK, RAD1, PARG, PMS2,
XRCC1, EXO1, INO80, RAD17, POLB, MUS81, ABL1, EID3, SHLD2, PARK7, GADD45A, RAD23B, UBE2D3, CDC5L, GTF2H1, TDP1, RAD51AP1, KIN, NSMCE4A, ZBTB1, DDX11, ANKLE1, MDC1, USP3, PRKDC,
CCND1, APEX2, UBQLN4, FANCD2, RPA3, MCTS1, CEP63, OTUB1, PMS1, USP10, PCNA, MCMDC2, POGZ, NUAK1, SLF2, FMN2, SPIDR, CHEK2, XRCC3, ASF1A, ALKBH1, C1QBP, ATRX, MCRS1, SETD2,
HELB, PHF1, TFPT, CHD1L, USP7, TRIP12, CDK2, ACTR8, WDR4, FANCA, MCM10, SMC6, POLH, DYRK1B, FEN1, DDB2, ASCC1, CDC14B, RAD9A, RAD54L, CENPS, FANCE, GTF2H2, DDB1, DCLRE1B,
HUS1, ADPRS, PARPBP, LIG3, OGG1, TEX15, RBBP6, POLN, MCM8, PRIMPOL, PIF1, INO80D, POLD3, MTREX, SMUG1, ABRAXAS1, MACROD1, PCLAF, UFL1, FBXW7, PARP9, TREX2, LIG1, CDK7, ZC3H12A,
ATAD5, WRAP53, PSME4, AIM2, PTTG1, TDG, RNF111, REV1, BRCA2, RECQL5, SIRT7, DELE1, XRCC2, TRAF6, ERCC6, RAD54B, RHNO1, CENPX, NEIL3, RAD23A, RNF168, SMG1, UNG, ERCC4, GNB1L,
FAN1, CHAF1B, KAT5, EXO5, SETD1A, DCLRE1A, RAD18, EYA1, DYNLL1, NBN, XAB2, ZGRF1, METTL3, FAAP100, HELQ, SPDYA, FAAP20, RAD51, EYA2, MCM9, INO80B, MSH6, BCCIP, VCP, TOPORS,
XRCC5, RRM2B, BRCA1, USP28, PARP2, NABP2, MAD2L2, MMS19, ACTR5, SPINDOC, ATRIP, RUVBL1, ATM, RPA2, DTX3L, SSRP1, RFWD3, ZNF385A, TANK, TONSL, CEP164, CCAR2, MLH3, SLFN11, TTC5,
RAD21, HDAC10, UBE2N, SHLD3, AUNIP, INIP, SMCHD1, ZFYVE26, MPG, TIPIN, ERCC2, MORF4L1, TP53BP1, USP47, APEX1, RUVBL2, HTATSF1, E2F7, AEN, SLF1, MGME1, SMC5, FAM111A, MACROD2, RPA1,
RNF113A, MSL2, PLK3, AP5S1, TEX264, FBXO6, WDR48, CETN2, ETAA1, TICRR, NUCKS1, HROB, SETMAR, GTF2H3, BAZ1B, NEIL2, FMR1, FH, EPC2, SHLD1, CIP2A, RPA4, PNKP, FNIP2, GTF2H2C,
MSH2, NFAT5, SAMHD1, RPS3, FBH1, RAD52, FANCG, INO80C, POLD1, UBE2B, GTF2H5, NSMCE1, PWWP3A, CYREN, XRCC6, MORF4L2, FLYWCH1, PRPF19, FOXM1, MAPKAPK2, EYA3, DCLRE1C, XPA, PSMD14, PAXIP1,
NRDE2, SMARCAD1, CINP, HUWE1, POLL, PARP1, HMCES, SPRTN, APBB1, BRSK1, GTF2H4, NTHL1, SFR1, ALKBH3, RNF169, SFPQ, ASCC3, CDK9, USP51, SLX1A, BRCC3, USP1, NFRKB, WRNIP1, DNA2,
FANCI, CLOCK, TAOK3, EME1, POLI, SETX, MLH1, FANCF, VCPIP1, ERCC8, WRN, CFAP410, PARP10, POLD2, DTL, REV3L, MBD4, ERCC1, ZDHHC16, EMSY, UBE2A, CGAS, NSMCE3, EYA4, WHR1,
RAD50, UIMC1, BOD1L1

Gene class: DNA damage
